endoplasmic reticulum morphology: abnormal
Saccharomyces cerevisiae S288C, Saccharomyces Genome Database phenotype annotations

The size, shape, or appearance of the endoplasmic reticulum (ER) or its parts.

Child terms with annotated genes: endoplasmic reticulum morphology: abnormal (1,4-dithiothreitol) (1); endoplasmic reticulum morphology: abnormal (4-oxopentanoic acid) (1); endoplasmic reticulum morphology: abnormal (catechol) (1); endoplasmic reticulum morphology: abnormal (5-hydroxymethylfurfural) (1); endoplasmic reticulum morphology: abnormal (sirolimus) (1)

Genes whose perturbation gives this phenotype (188):
- UFE1: conditional, classical genetics, elevated temperature (37°C), marked accumulation of ER PMID:8612273
- CKB2: null, systematic mutation set, clustered ER; identified with an inducible ER biogenesis system using ino2*, a variant that cannot b PMID:34617598
- SIC1 (cyclin-dependent protein serine/threonine kinase inhibiting protein SIC1): null, systematic mutation set, ER is overexpanded with disorganized cytosolic structures; identified with an inducible ER biogenesi PMID:34617598
- PSD1: null, systematic mutation set, ER is overexpanded with disorganized cytosolic structures; identified with an inducible ER biogenesi PMID:34617598
- CHC1: null, systematic mutation set, ER is overexpanded with extended cytosolic sheets; identified with an inducible ER biogenesis system PMID:34617598
- UBP3: null, systematic mutation set, ER is overexpanded with extended cytosolic sheets; identified with an inducible ER biogenesis system PMID:34617598
- CDH1: null, systematic mutation set, ER is overexpanded with extended cytosolic sheets; identified with an inducible ER biogenesis system PMID:34617598
- SEC12: conditional, classical genetics, elevated temperature (37°C), more extensive network of ER membranes PMID:6996832
- SEC13: conditional, classical genetics, elevated temperature (37°C), more extensive network of ER membranes PMID:6996832
- FEN2: null, systematic mutation set, underexpanded ER; identified with an inducible ER biogenesis system using ino2*, a variant that cann PMID:34617598
- GAS1: null, systematic mutation set, ER is overexpanded with disorganized cytosolic structures; identified with an inducible ER biogenesi PMID:34617598
- RPS4A: null, systematic mutation set, underexpanded ER; identified with an inducible ER biogenesis system using ino2*, a variant that cann PMID:34617598
- GCN4: null, systematic mutation set, ER is overexpanded with disorganized cytosolic structures; identified with an inducible ER biogenesi PMID:34617598
- ELO2: null, systematic mutation set, overexpanded ER; identified with an inducible ER biogenesis system using ino2*, a variant that canno PMID:34617598
- TOP3: null, systematic mutation set, ER is overexpanded with extended cytosolic sheets; identified with an inducible ER biogenesis system PMID:34617598
- VMA1 (H(+)-transporting V1 sector ATPase subunit A): null, systematic mutation set, underexpanded ER; identified with an inducible ER biogenesis system using ino2*, a variant that cann PMID:34617598
- FMP16: null, systematic mutation set, clustered ER; identified with an inducible ER biogenesis system using ino2*, a variant that cannot b PMID:34617598
- XRS2: null, systematic mutation set, ER is overexpanded with extended cytosolic sheets; identified with an inducible ER biogenesis system PMID:34617598
- VPS41: null, systematic mutation set, overexpanded ER; identified with an inducible ER biogenesis system using ino2*, a variant that canno PMID:34617598
- SNF1: null, systematic mutation set, ER is overexpanded with extended cytosolic sheets; identified with an inducible ER biogenesis system PMID:34617598
- INO2: activation, classical genetics, pronounced ER expansion; peripheral ER is transformed from tubules to ER sheets PMID:34617598
- SAR1: conditional, classical genetics, elevated temperature (37°C), ER membrane accumulation PMID:8889833
- YHL042W: null, classical genetics, discontinuous and misshapen perinuclear ER, and cortical ER also not prominent PMID:31945465
- SEC20: conditional, classical genetics, elevated temperature (37°C), more extensive network of ER membranes PMID:6996832; conditional, classical genetics, elevated temperature (37°C), accumulates endoplasmic reticulum PMID:7026045; repressible, classical genetics PMID:19346454
- FYV6: null, systematic mutation set, ER is overexpanded with extended cytosolic sheets; identified with an inducible ER biogenesis system PMID:34617598
- RPS0B: null, systematic mutation set, underexpanded ER; identified with an inducible ER biogenesis system using ino2*, a variant that cann PMID:34617598
- HRD3: null, classical genetics, EM shows proliferated ER PMID:12058050
- IRS4: null, systematic mutation set, overexpanded ER; identified with an inducible ER biogenesis system using ino2*, a variant that canno PMID:34617598
- MAP1: null, systematic mutation set, ER is overexpanded with extended cytosolic sheets; identified with an inducible ER biogenesis system PMID:34617598
- PAH1: null, classical genetics PMID:18458075; null, classical genetics, stationary | desiccated (14days), less ER membrane accumulation than wt stationary-phase cells after 14 days of desiccation PMID:33167888
- SEC18: conditional, classical genetics, elevated temperature (37°C), more extensive network of ER membranes PMID:6996832
- BRO1: null, systematic mutation set, underexpanded ER; identified with an inducible ER biogenesis system using ino2*, a variant that cann PMID:34617598
- ARV1: null, classical genetics PMID:23668914; null, classical genetics, hyper-accumulate aberrant cytosolic ER membranes, and peripheral ER aggregates PMID:32678853; reduction of function, classical genetics, hyper-accumulate aberrant cytosolic ER membranes PMID:32678853; 1 more
- CKA2: null, systematic mutation set, overexpanded ER; identified with an inducible ER biogenesis system using ino2*, a variant that canno PMID:34617598
- MOG1: null, systematic mutation set, ER is overexpanded with extended cytosolic sheets; identified with an inducible ER biogenesis system PMID:34617598
- PPN1: null, systematic mutation set, underexpanded ER; identified with an inducible ER biogenesis system using ino2*, a variant that cann PMID:34617598
- RAD57: null, systematic mutation set, overexpanded ER; identified with an inducible ER biogenesis system using ino2*, a variant that canno PMID:34617598
- BOS1: null, classical genetics, accumulate an extensive network of ER; lumen of the ER and the nuclear envelope are dilated PMID:2007627
- INO4: null, systematic mutation set, underexpanded and clustered ER; identified with an inducible ER biogenesis system using ino2*, a var PMID:34617598
- COG1: null, systematic mutation set, ER is overexpanded with disorganized cytosolic structures; identified with an inducible ER biogenesi PMID:34617598
- TAT1: null, systematic mutation set, clustered ER; identified with an inducible ER biogenesis system using ino2*, a variant that cannot b PMID:34617598
- ROM2: null, systematic mutation set, overexpanded ER; identified with an inducible ER biogenesis system using ino2*, a variant that canno PMID:34617598
- SEC23: conditional, classical genetics, elevated temperature (37°C), more extensive network of ER membranes PMID:6996832
- IRC15: null, systematic mutation set, overexpanded ER; identified with an inducible ER biogenesis system using ino2*, a variant that canno PMID:34617598
- CAX4: null, systematic mutation set, ER is overexpanded with disorganized cytosolic structures; identified with an inducible ER biogenesi PMID:34617598
- VPS53: null, systematic mutation set, ER is overexpanded with disorganized cytosolic structures; identified with an inducible ER biogenesi PMID:34617598
- SWC3: null, classical genetics, abnormal karmellae morphology PMID:12868057
- VPS27: null, systematic mutation set, underexpanded ER; identified with an inducible ER biogenesis system using ino2*, a variant that cann PMID:34617598
- BRE5: null, systematic mutation set, ER is overexpanded with extended cytosolic sheets; identified with an inducible ER biogenesis system PMID:34617598
- VPH1: null, systematic mutation set, underexpanded ER; identified with an inducible ER biogenesis system using ino2*, a variant that cann PMID:34617598
- HMG1: overexpression, classical genetics, appearance of 10 or fewer perinuclear stacks of paired membranes, referred to as karmellae PMID:3292536; overexpression, classical genetics, forms nuclear karmellae PMID:18667535
- SRB8: null, systematic mutation set, underexpanded ER; identified with an inducible ER biogenesis system using ino2*, a variant that cann PMID:34617598
- RCY1: null, systematic mutation set, overexpanded ER; identified with an inducible ER biogenesis system using ino2*, a variant that canno PMID:34617598
- BRE1: null, systematic mutation set, overexpanded ER; identified with an inducible ER biogenesis system using ino2*, a variant that canno PMID:34617598
- COG5: null, systematic mutation set, ER is overexpanded with disorganized cytosolic structures; identified with an inducible ER biogenesi PMID:34617598
- BET3: conditional, classical genetics, elevated temperature (37°C), elaborated ER membrane, with dilated lumen, and often multi-lobbed nucleus PMID:8590804
- YPL205C: null, systematic mutation set, underexpanded ER; identified with an inducible ER biogenesis system using ino2*, a variant that cann PMID:34617598
- VMA16: null, systematic mutation set, underexpanded ER; identified with an inducible ER biogenesis system using ino2*, a variant that cann PMID:34617598
- SPO7: null, classical genetics PMID:16467382; null, classical genetics, stationary | desiccated (14days), less ER membrane accumulation than wt stationary-phase cells after 14 days of desiccation PMID:33167888; null, classical genetics, drastically expanded ER PMID:34617598
- ERG3: null, systematic mutation set, overexpanded ER; identified with an inducible ER biogenesis system using ino2*, a variant that canno PMID:34617598
- RAD59: null, systematic mutation set, ER is overexpanded with extended cytosolic sheets; identified with an inducible ER biogenesis system PMID:34617598
- DIA2: null, systematic mutation set, ER is overexpanded with extended cytosolic sheets; identified with an inducible ER biogenesis system PMID:34617598
- NUM1: null, systematic mutation set, clustered ER; identified with an inducible ER biogenesis system using ino2*, a variant that cannot b PMID:34617598
- COQ1: null, systematic mutation set, overexpanded ER; identified with an inducible ER biogenesis system using ino2*, a variant that canno PMID:34617598
- MRE11 (MRX complex nuclease subunit): null, systematic mutation set, overexpanded ER; identified with an inducible ER biogenesis system using ino2*, a variant that canno PMID:34617598; null, classical genetics, endoplasmic reticulum with more complexity, indicative of expansion, including ER-derived vesicles a PMID:37366415
- ZUO1: null, systematic mutation set, ER is overexpanded with extended cytosolic sheets; identified with an inducible ER biogenesis system PMID:34617598
- SNF5: null, systematic mutation set, ER is overexpanded with disorganized cytosolic structures; identified with an inducible ER biogenesi PMID:34617598
- CQD2: overexpression, classical genetics, aberrant ER morphology PMID:37073556
- GET1 (GET complex subunit GET1): null, systematic mutation set, ER is overexpanded with disorganized cytosolic structures; identified with an inducible ER biogenesi PMID:34617598
- CDS1: null, classical genetics PMID:18458075
- RTS1: null, systematic mutation set, overexpanded ER; identified with an inducible ER biogenesis system using ino2*, a variant that canno PMID:34617598
- RPS16A: null, systematic mutation set, underexpanded ER; identified with an inducible ER biogenesis system using ino2*, a variant that cann PMID:34617598
- BUB3: null, systematic mutation set, overexpanded ER; identified with an inducible ER biogenesis system using ino2*, a variant that canno PMID:34617598
- RTT109: null, systematic mutation set, ER is overexpanded with extended cytosolic sheets; identified with an inducible ER biogenesis system PMID:34617598
- YLR264C-A: null, systematic mutation set, underexpanded ER; identified with an inducible ER biogenesis system using ino2*, a variant that cann PMID:34617598
- SSE1: null, systematic mutation set, clustered ER; identified with an inducible ER biogenesis system using ino2*, a variant that cannot b PMID:34617598
- ICE2: null, classical genetics PMID:15585575; null, classical genetics, underexpanded ER; defect in sheet formation at steady state; membrane expansion almost completely fa PMID:34617598; overexpression, classical genetics, ER is overexpanded with extended cytosolic sheets in the cell cortex PMID:34617598; 1 more
- GOS1: null, systematic mutation set, ER is overexpanded with disorganized cytosolic structures; identified with an inducible ER biogenesi PMID:34617598
- SEC22: conditional, classical genetics, elevated temperature (37°C), more extensive network of ER membranes PMID:6996832
- SEC21: conditional, classical genetics, elevated temperature (37°C), more extensive network of ER membranes PMID:6996832
- ILM1: null, systematic mutation set, ER is overexpanded with disorganized cytosolic structures; identified with an inducible ER biogenesi PMID:34617598
- ASF1: null, systematic mutation set, ER is overexpanded with disorganized cytosolic structures; identified with an inducible ER biogenesi PMID:34617598
- CNE1: null, systematic mutation set, ER is overexpanded with extended cytosolic sheets; identified with an inducible ER biogenesis system PMID:34617598
- CAP2: null, systematic mutation set, ER is overexpanded with extended cytosolic sheets; identified with an inducible ER biogenesis system PMID:34617598
- ARF1: null, systematic mutation set, overexpanded ER; identified with an inducible ER biogenesis system using ino2*, a variant that canno PMID:34617598
- AHK1: null, systematic mutation set, ER is overexpanded with extended cytosolic sheets; identified with an inducible ER biogenesis system PMID:34617598
- SND3: null, systematic mutation set, overexpanded and clustered ER; identified with an inducible ER biogenesis system using ino2*, a vari PMID:34617598
- COG6 (Golgi transport complex subunit COG6): null, systematic mutation set, ER is overexpanded with disorganized cytosolic structures; identified with an inducible ER biogenesi PMID:34617598
- GOT1: overexpression, classical genetics, ER membranes accumulate PMID:19383723
- RUD3: null, systematic mutation set, overexpanded ER; identified with an inducible ER biogenesis system using ino2*, a variant that canno PMID:34617598
- SLX5: null, systematic mutation set, overexpanded ER; identified with an inducible ER biogenesis system using ino2*, a variant that canno PMID:34617598
- BET5: conditional, classical genetics, elevated temperature (37°C), accumulates dilated endoplasmic reticulum PMID:11239471
- DOP1: conditional, classical genetics, elevated temperature (37°C), small membranous structures accumulate; some elaboration of cortical or nuclear ER that formed membr PMID:16301316
- SHE4: null, systematic mutation set, overexpanded ER; identified with an inducible ER biogenesis system using ino2*, a variant that canno PMID:34617598
- HEM14: null, systematic mutation set, overexpanded ER; identified with an inducible ER biogenesis system using ino2*, a variant that canno PMID:34617598
- IES6: null, systematic mutation set, underexpanded ER; identified with an inducible ER biogenesis system using ino2*, a variant that cann PMID:34617598
- SSS1: reduction of function, classical genetics PMID:21355855
- SPE3: null, systematic mutation set, underexpanded ER; identified with an inducible ER biogenesis system using ino2*, a variant that cann PMID:34617598
- SRS2: null, systematic mutation set, overexpanded ER; identified with an inducible ER biogenesis system using ino2*, a variant that canno PMID:34617598
- OPI3: null, classical genetics PMID:18458075; null, systematic mutation set, underexpanded and clustered ER; identified with an inducible ER biogenesis system using ino2*, a var PMID:34617598
- GND1: null, systematic mutation set, ER is overexpanded with disorganized cytosolic structures; identified with an inducible ER biogenesi PMID:34617598
- ERD1 (Erd1p): null, systematic mutation set, overexpanded ER; identified with an inducible ER biogenesis system using ino2*, a variant that canno PMID:34617598
- RPS11B: null, systematic mutation set, underexpanded ER; identified with an inducible ER biogenesis system using ino2*, a variant that cann PMID:34617598
- RAD55: null, systematic mutation set, ER is overexpanded with extended cytosolic sheets; identified with an inducible ER biogenesis system PMID:34617598
- ALF1: null, systematic mutation set, overexpanded and clustered ER; identified with an inducible ER biogenesis system using ino2*, a vari PMID:34617598
- YKT6: repressible, classical genetics, accumulation of ER membranes continuous with the nuclear envelope PMID:9211930
- RER2 (ditrans,polycis-polyprenyl diphosphate synthase): reduction of function, classical genetics, reduced temperature (23°C), accumulation of ER membranes PMID:9858571
- CQD1: overexpression, classical genetics, aberrant ER morphology PMID:37073556
- GDI1: conditional, classical genetics, elevated temperature (37°C), more extensive network of ER membranes PMID:6996832; conditional, classical genetics, elevated temperature (37°C), accumulates endoplasmic reticulum PMID:7026045
- SIS2: null, systematic mutation set, overexpanded ER; identified with an inducible ER biogenesis system using ino2*, a variant that canno PMID:34617598
- GET2: null, systematic mutation set, ER is overexpanded with disorganized cytosolic structures; identified with an inducible ER biogenesi PMID:34617598
- VMA5: null, systematic mutation set, underexpanded ER; identified with an inducible ER biogenesis system using ino2*, a variant that cann PMID:34617598
- SSH1: null, systematic mutation set, overexpanded ER; identified with an inducible ER biogenesis system using ino2*, a variant that canno PMID:34617598
- IRE1: null, classical genetics, stationary | desiccated (14days), ER whorls and whorl-like structures in 13% of wt stationary-phase yeast desiccated for 14 days are a PMID:33167888
- SEC39: repressible, classical genetics PMID:19346454
- IST2: overexpression, classical genetics, expansion of the cortical endoplasmic reticulum PMID:38478607
- SCS3: null, classical genetics, formation of abundant clumps of ER membrane, suggesting membrane aggregation and defects in membrane PMID:32915949
- HHF1: null, systematic mutation set, ER is overexpanded with extended cytosolic sheets; identified with an inducible ER biogenesis system PMID:34617598
- LOA1: null, systematic mutation set, underexpanded ER; identified with an inducible ER biogenesis system using ino2*, a variant that cann PMID:34617598
- PER1: null, systematic mutation set, overexpanded ER; identified with an inducible ER biogenesis system using ino2*, a variant that canno PMID:34617598
- SLY1: repressible, classical genetics, ER membrane accumulation PMID:1903839
- SIT4: null, systematic mutation set, ER is overexpanded with extended cytosolic sheets; identified with an inducible ER biogenesis system PMID:34617598
- NGG1: null, systematic mutation set, underexpanded ER; identified with an inducible ER biogenesis system using ino2*, a variant that cann PMID:34617598
- MNN10: null, systematic mutation set, ER is overexpanded with disorganized cytosolic structures; identified with an inducible ER biogenesi PMID:34617598
- VPS51: null, systematic mutation set, overexpanded ER; identified with an inducible ER biogenesis system using ino2*, a variant that canno PMID:34617598
- YHR140W: null, classical genetics, lacks cortical ER PMID:31945465
- LSM6: null, systematic mutation set, overexpanded ER; identified with an inducible ER biogenesis system using ino2*, a variant that canno PMID:34617598
- PMR1: null, systematic mutation set, ER is overexpanded with extended cytosolic sheets; identified with an inducible ER biogenesis system PMID:34617598
- RAD6: null, systematic mutation set, underexpanded ER; identified with an inducible ER biogenesis system using ino2*, a variant that cann PMID:34617598
- DSL1: repressible, classical genetics PMID:19346454
- VPS63: null, systematic mutation set, ER is overexpanded with disorganized cytosolic structures; identified with an inducible ER biogenesi PMID:34617598
- SEY1: null, classical genetics, delay in cortical ER fusion during mating PMID:22729086; null, systematic mutation set, clustered ER; identified with an inducible ER biogenesis system using ino2*, a variant that cannot b PMID:34617598
- THP3: null, systematic mutation set, overexpanded ER; identified with an inducible ER biogenesis system using ino2*, a variant that canno PMID:34617598
- NEM1: null, classical genetics, stationary | desiccated (14days), less ER membrane accumulation than wt stationary-phase cells after 14 days of desiccation PMID:33167888; null, classical genetics, drastically expanded ER PMID:34617598
- USO1: conditional, classical genetics, elevated temperature (37°C), ER accumulation PMID:2010462
- LNP1: null, classical genetics, Cortical ER is highly reticulated PMID:22729086; null, systematic mutation set, overexpanded ER; identified with an inducible ER biogenesis system using ino2*, a variant that canno PMID:34617598
- MNN11 (alpha-1,6-mannosyltransferase): null, systematic mutation set, overexpanded ER; identified with an inducible ER biogenesis system using ino2*, a variant that canno PMID:34617598
- AAH1: null, systematic mutation set, underexpanded ER; identified with an inducible ER biogenesis system using ino2*, a variant that cann PMID:34617598
- PTC1: null, classical genetics, majority of small budded cells contain cytoplasmic ER tubules which extend into the bud but fail to  PMID:23924898
- SKO1: null, systematic mutation set, underexpanded ER; identified with an inducible ER biogenesis system using ino2*, a variant that cann PMID:34617598
- SEC3 (GTP-Rho binding exocyst subunit SEC3): null, classical genetics, ER is absent near the cortex of buds; increase in the number of ER tubules in mother cells PMID:12960429; null, classical genetics, majority of small budded cells contain cytoplasmic ER tubules which extend into the bud but fail to  PMID:23924898
- RTR1: null, systematic mutation set, ER is overexpanded with extended cytosolic sheets; identified with an inducible ER biogenesis system PMID:34617598
- GGA1: null, systematic mutation set, overexpanded and clustered ER; identified with an inducible ER biogenesis system using ino2*, a vari PMID:34617598
- ADK1: null, systematic mutation set, ER is overexpanded with extended cytosolic sheets; identified with an inducible ER biogenesis system PMID:34617598
- RPS19B: null, systematic mutation set, underexpanded ER; identified with an inducible ER biogenesis system using ino2*, a variant that cann PMID:34617598
- SEC16: conditional, classical genetics, elevated temperature (37°C), more extensive network of ER membranes PMID:6996832; reduction of function, classical genetics, accumulation of aberrantly exaggerated endoplasmic reticulum exit sites (ERES) PMID:31851588
- DOC1 (anaphase promoting complex subunit DOC1): null, systematic mutation set, overexpanded ER; identified with an inducible ER biogenesis system using ino2*, a variant that canno PMID:34617598
- DGK1: null, systematic mutation set, underexpanded ER; identified with an inducible ER biogenesis system using ino2*, a variant that cann PMID:34617598
- CHO2: null, classical genetics PMID:18458075; null, systematic mutation set, underexpanded and clustered ER; identified with an inducible ER biogenesis system using ino2*, a var PMID:34617598
- SEC17: conditional, classical genetics, elevated temperature (37°C), more extensive network of ER membranes PMID:6996832
- VAM3: null, systematic mutation set, underexpanded ER; identified with an inducible ER biogenesis system using ino2*, a variant that cann PMID:34617598
- BIK1: null, systematic mutation set, ER is overexpanded with extended cytosolic sheets; identified with an inducible ER biogenesis system PMID:34617598
- ARD1: null, systematic mutation set, overexpanded ER; identified with an inducible ER biogenesis system using ino2*, a variant that canno PMID:34617598
- YPT6: null, systematic mutation set, ER is overexpanded with disorganized cytosolic structures; identified with an inducible ER biogenesi PMID:34617598
- RTT107: null, systematic mutation set, ER is overexpanded with extended cytosolic sheets; identified with an inducible ER biogenesis system PMID:34617598
- RTT101: null, systematic mutation set, ER is overexpanded with extended cytosolic sheets; identified with an inducible ER biogenesis system PMID:34617598
- SEC24: conditional, classical genetics, elevated temperature (37°C), abundant internal membrane accumulation PMID:22157747
- HAC1: null, classical genetics, stationary | desiccated (14days), ER whorls and whorl-like structures in 13% of wt stationary-phase yeast desiccated for 14 days are a PMID:33167888; overexpression, classical genetics, expansion of the ER throughout the cytoplasm when HAC1 is expressed in the Tet-off-inducing conditio PMID:39953902; null, homozygous diploid, premeiotic UPR deficiency leads to irreversible reticulon focus formation in the null mutant with br PMID:42622602
- RPS9B: null, systematic mutation set, underexpanded ER; identified with an inducible ER biogenesis system using ino2*, a variant that cann PMID:34617598
- THR4: null, systematic mutation set, underexpanded and clustered ER; identified with an inducible ER biogenesis system using ino2*, a var PMID:34617598
- YGL188C-A: null, systematic mutation set, underexpanded ER; identified with an inducible ER biogenesis system using ino2*, a variant that cann PMID:34617598
- BUB1: null, systematic mutation set, overexpanded ER; identified with an inducible ER biogenesis system using ino2*, a variant that canno PMID:34617598
- RAD52: null, systematic mutation set, ER is overexpanded with extended cytosolic sheets; identified with an inducible ER biogenesis system PMID:34617598; null, classical genetics, endoplasmic reticulum with more complexity, indicative of expansion, including ER-derived vesicles a PMID:37366415
- RPL13B: null, systematic mutation set, overexpanded ER; identified with an inducible ER biogenesis system using ino2*, a variant that canno PMID:34617598
- CKB1: null, systematic mutation set, clustered ER; identified with an inducible ER biogenesis system using ino2*, a variant that cannot b PMID:34617598
- YPT1: conditional, classical genetics, elevated temperature (37°C) PMID:3286011
- ARG4 (argininosuccinate lyase ARG4): null, systematic mutation set, underexpanded ER; identified with an inducible ER biogenesis system using ino2*, a variant that cann PMID:34617598
- RIC1: null, systematic mutation set, ER is overexpanded with disorganized cytosolic structures; identified with an inducible ER biogenesi PMID:34617598
- SCS2: null, classical genetics, Cells displayed regions of the cell cortex with large gaps lacking cER attachment PMID:37509182
- SEI1: null, systematic mutation set, clustered ER; identified with an inducible ER biogenesis system using ino2*, a variant that cannot b PMID:34617598
- MMS1: null, systematic mutation set, ER is overexpanded with disorganized cytosolic structures; identified with an inducible ER biogenesi PMID:34617598
- ANP1: null, systematic mutation set, ER is overexpanded with disorganized cytosolic structures; identified with an inducible ER biogenesi PMID:34617598
- COG8: null, systematic mutation set, ER is overexpanded with disorganized cytosolic structures; identified with an inducible ER biogenesi PMID:34617598
- GDS1: null, systematic mutation set, underexpanded ER; identified with an inducible ER biogenesis system using ino2*, a variant that cann PMID:34617598
- LAS21: null, systematic mutation set, overexpanded ER; identified with an inducible ER biogenesis system using ino2*, a variant that canno PMID:34617598
- RPS1A: null, systematic mutation set, underexpanded ER; identified with an inducible ER biogenesis system using ino2*, a variant that cann PMID:34617598
- TIP20: repressible, classical genetics, extensive accumulation of ER membranes and some small poorly staining vesicles PMID:8334998
- PBP2: null, systematic mutation set, overexpanded ER; identified with an inducible ER biogenesis system using ino2*, a variant that canno PMID:34617598
- HMG2: overexpression, classical genetics, forms perinuclear and cytoplasmic karmellae PMID:18667535
- RAD54: null, systematic mutation set, overexpanded ER; identified with an inducible ER biogenesis system using ino2*, a variant that canno PMID:34617598
- LTV1 (ribosome biogenesis protein LTV1): null, systematic mutation set, underexpanded ER; identified with an inducible ER biogenesis system using ino2*, a variant that cann PMID:34617598
- SIF2: null, systematic mutation set, overexpanded and clustered ER; identified with an inducible ER biogenesis system using ino2*, a vari PMID:34617598
- RPL42A: null, systematic mutation set, underexpanded ER; identified with an inducible ER biogenesis system using ino2*, a variant that cann PMID:34617598
- CDC26: null, systematic mutation set, ER is overexpanded with disorganized cytosolic structures; identified with an inducible ER biogenesi PMID:34617598
- NDC1 (Ndc1p): overexpression, classical genetics, abnormal extranuclear expansion of ER membrane structures with local membrane discontinuities (pore- PMID:37154843; overexpression, classical genetics, extranuclear ER membrane proliferation with pore-like structures; contain ring-shaped multi-layer me PMID:37154843
- BIM1: null, systematic mutation set, ER is overexpanded with extended cytosolic sheets; identified with an inducible ER biogenesis system PMID:34617598
- GCV3: null, systematic mutation set, overexpanded ER; identified with an inducible ER biogenesis system using ino2*, a variant that canno PMID:34617598
- CCW12 (Ccw12p): null, systematic mutation set, ER is overexpanded with extended cytosolic sheets; identified with an inducible ER biogenesis system PMID:34617598

Further genes annotated to more specific terms (4):
- ATG40 (Atg40p)
- ERG6 (sterol 24-C-methyltransferase)
- HMX1 (Hmx1p)
- SIW14 (putative tyrosine protein phosphatase SIW14)
